Organism: Arabidopsis thaliana
Source: Gene Ontology annotations
Aspect: molecular function
Evidence codes: IDA direct assay

Genes annotated directly (2):
- CHUP1 (Hydroxyproline-rich glycoprotein family protein): enables, IDA PMID:18193273
- FH8 (formin 8): enables, IDA PMID:15923338

GO term: profilin binding
Binding to profilin, an actin-binding protein that forms a complex with G-actin and prevents it from polymerizing to form F-actin.
Identifier: GO:0005522
Parent terms: is a protein binding
